Organism: Homo sapiens
Source: miEAA, GO Annotations indirect mature

microRNAs (29):
- hsa-miR-192-5p
- hsa-miR-484
- hsa-miR-615-3p
- hsa-miR-448
- hsa-miR-603
- hsa-miR-7974
- hsa-miR-8485
- hsa-miR-4800-5p
- hsa-miR-1284
- hsa-miR-7114-5p
- hsa-miR-4789-5p
- hsa-miR-4776-5p
- hsa-miR-3138
- hsa-miR-124-3p
- hsa-miR-216a-3p
- hsa-miR-140-3p
- hsa-miR-4643
- hsa-miR-3681-3p
- hsa-miR-329-3p
- hsa-miR-335-5p
- hsa-miR-4801
- hsa-let-7b-5p
- hsa-miR-3941
- hsa-miR-4731-3p
- hsa-miR-128-3p
- hsa-miR-4786-5p
- hsa-miR-215-5p
- hsa-miR-362-3p
- hsa-miR-3619-3p

microRNA set: L-threonine transmembrane transporter activity (GO:0015195)
